tubulin binding
Homo sapiens, Harmonizome dataset GO Molecular Function Annotations 2025

Interacting selectively and non-covalently with monomeric or multimeric forms of tubulin, including microtubules. (Gene Ontology, GO_0015631)

Link: http://amigo.geneontology.org/amigo/term/GO:0015631
Set type: molecular function
Association: gene-molecular function associations from curated gene annotations
Measurement: association by literature curation

Genes (327):
ABRAXAS1, ABRAXAS2, AGBL1, AGBL2, AGBL3, AGBL4, AGBL5, AGTPBP1, APPL1, ARHGEF2, ARHGEF7, ARL3, ARL4C, ARL8A, ARL8B, ATF5, B4GALT1, B9D2, BBS4, BCAS3, BCCIP, BCL2L11, BEX4, BIRC5, BLOC1S2,
BRCA1, BRCA2, BRSK1, CAMSAP1, CAPN6, CCDC170, CCDC181, CCDC61, CCDC66, CCDC69, CCDC88A, CCDC88B, CCDC88C, CCSAP, CCSER2, CCT5, CDK5, CDK5R1, CDK5RAP2, CENPE, CEP135, CEP295, CEP44, CEP57, CEP57L1,
CETN3, CFAP144, CFAP157, CGN, CHORDC1, CIMAP3, CKAP5, CLASP1, CLASP2, CLIP1, CLIP2, CLIP3, CPAP, CRIPT, DAG1, DCDC1, DCTN1, DCX, DDX3X, DIP2B, DIXDC1, DLEC1, DLGAP5, DNAI7, DNAL1,
DNM1, DNM1L, DNM2, DNM3, DRC4, DST, DYNC1I1, DYRK1A, EFHC1, EMD, EML1, EML2, EML3, EML4, EML5, EML6, ENKD1, EZR, FAM110C, FAM161A, FGF13, FHDC1, FMR1, FNTA, FSD1,
FTCD, FYN, GABARAP, GABARAPL1, GABARAPL2, GAPDH, GAS2L1, GAS2L2, GAS2L3, GIT1, GJA1, GJB6, GOLGA2, GTSE1, HAUS6, HAUS8, HDAC6, HDGF, HDGFL3, HOOK1, HOOK2, HOOK3, IFT74, IFT81, INO80,
IRAG2, JMY, KATNA1, KATNB1, KIF12, KIF13A, KIF13B, KIF14, KIF15, KIF16B, KIF17, KIF18A, KIF18B, KIF19, KIF1A, KIF1B, KIF1C, KIF20A, KIF20B, KIF21A, KIF21B, KIF22, KIF23, KIF25, KIF26A,
KIF27, KIF2A, KIF2B, KIF2C, KIF3A, KIF3B, KIF3C, KIF5A, KIF5B, KIF5C, KIF6, KIF7, KIF9, KIFC1, KIFC2, KIFC3, KNL1, KRIT1, LOC112694756, LRPPRC, LRRC61, LRRK2, LUZP1, MACO1, MAP10,
MAP1B, MAP1LC3A, MAP1LC3B, MAP1LC3B2, MAP1S, MAP4, MAP4K4, MAP6, MAP6D1, MAP7D2, MAP7D3, MAP9, MAPRE2, MAPRE3, MAPT, MARK4, MAST2, MED12, METAP1, METAP2, MID2, MPG, MTCL1, MTUS1, MTUS2,
MX1, MX2, NAV3, NCALD, NDC80, NDE1, NDEL1, NDRG1, NEDD1, NEFH, NEFL, NEFM, NLRP5, NME8, NUF2, NUMA1, NUSAP1, OFD1, PACRG, PAFAH1B1, PDCD5, PEX14, PHF6, PKN1, PLK1,
POLG2, PPP1R42, PRC1, PRKN, PRNP, PROC, PRUNE1, PSRC1, RAB11A, RAB11FIP5, RABGAP1, RACGAP1, RAD51D, RCC2, REEP1, REEP2, REEP3, REEP4, RGS14, RITA1, RMDN1, RMDN2, RMDN3, RNASE7, RPS3,
S100A8, S100A9, SACK1D, SAXO1, SAXO2, SAXO6, SBDS, SETD2, SGIP1, SKA1, SKA2, SKA3, SLC25A23, SLC6A4, SMC3, SNCA, SPACA9, SPAG5, SPAG6, SPAST, SPATA4, SPC24, SPEF1, SPIRE1, SPIRE2,
SPMIP6, SSNA1, STARD9, STMN1, STMN2, STMN3, STMN4, SUN2, SVBP, TAOK1, TBCA, TBCD, TBCE, TBCEL, TERF1, TOGARAM1, TOGARAM2, TPGS1, TPPP, TPPP2, TPPP3, TPR, TRAPPC14, TRIM36, TRPV4,
TTLL1, TTLL10, TTLL11, TTLL12, TTLL13, TTLL2, TTLL4, TTLL6, TTLL7, TTLL9, TUBGCP2, TUBGCP3, TUBGCP4, TUBGCP5, TUBGCP6, UNC5C, UXT, VAPA, VAPB, VASH2, VBP1, VTA1, WASHC1, WDR90, WHAMM,
WIPF3, ZNF207
